Organism: Homo sapiens
Source: Rat Genome Database disease ontology annotations
Evidence codes: IAGP association of genotype and phenotype

Genes annotated directly (1):
- MT-CO1 (mitochondrially encoded cytochrome c oxidase I): IAGP from ClinVar PMID:32906214

Disease: Recurrent Myoglobinuria
Identifier: DOID:9008229
Parent terms: is a myoglobinuria
